Complement receptor type 1 (CR1)
Therapeutic Target Database, clinical trial target

Gene: CR1
Synonyms: CR1; CD35 antigen; C3b/C4b receptor
Class: Receptor of complement activation
Function: Mediates cellular binding of particles and immunecomplexes that have activated complement.

Drugs by highest clinical status
Phase 1: CDX-1135 (modulator)
